GO term: rRNA transport
Species: Bos taurus
Database: Gene Ontology annotations
Description: The directed movement of rRNA, ribosomal ribonucleic acid, into, out of or within a cell, or between cells, by means of some agent such as a transporter or pore.
Identifier: GO:0051029
Parent terms: is a RNA transport
Child terms with annotated genes: rRNA import into mitochondrion (3)
Aspect: biological process
Evidence codes: ISS sequence or structural similarity

Genes annotated directly (1):
- TST (thiosulfate sulfurtransferase): involved in, ISS

Further genes annotated to more specific terms (2):
- MRPL18 (mitochondrial ribosomal protein L18)
- PNPT1 (polyribonucleotide nucleotidyltransferase 1)
